GO term: eukaryotic translation initiation factor 4F complex
Species: Macaca mulatta
Database: Gene Ontology annotations
Description: The eukaryotic translation initiation factor 4F complex is composed of eIF4E, eIF4A and eIF4G; it is involved in the recognition of the mRNA cap, ATP-dependent unwinding of the 5'-terminal secondary structure and recruitment of the mRNA to the ribosome.
Identifier: GO:0016281
Synonyms: cytoplasmic cap-binding complex; eIF-4F
Parent terms: is a RNA cap binding complex; part of cytoplasm
Aspect: cellular component
Evidence codes: IBA biological aspect of ancestor; IEA electronic annotation

Genes annotated directly (3):
- EIF4E (eukaryotic translation initiation factor 4E): part of, IEA; IBA
- EIF4G1 (eukaryotic translation initiation factor 4 gamma 1): part of, IBA; IEA
- EIF4G2 (eukaryotic translation initiation factor 4 gamma 2): part of, IBA; IEA

Genes annotated directly: part of, IBA (7):
- LOC695050 (eukaryotic initiation factor 4A-I)
- A0A5F8AC68
- EIF4A2 (eukaryotic translation initiation factor 4A2)
- EIF4E3 (eukaryotic translation initiation factor 4E family member 3)
- EIF4E2 (eukaryotic translation initiation factor 4E family member 2)
- EIF4A1 (eukaryotic translation initiation factor 4A1)
- EIF4G3 (eukaryotic translation initiation factor 4 gamma 3)
